EHF (ETS homologous factor) (part 1 of 3)
Homo sapiens, GTRD 20.06

Method: at least one ChIP-seq meta-cluster of the factor in the promoter, -1000 to +100 bp from the transcription start site

Bound genes (7948):
ZC2HC1C, NARF, C2CD3, ZNF18, TGFBI, ENSG00000280362, ENSG00000212978, METTL17, LOC100507250, ENSG00000259641, SFXN5, LSM8, TMEM216, PTPRG, PEX39, CIRSR, ITGA5, MCU, GART, RPS19, MAML1, RXRB, CLIC1, CFAP58-DT, ENSG00000266929,
CD22, ERH, FAM120AOS, SYVN1, ATXN7L1, HAX1, TRIM35, ENSG00000250938, MEN1, EHD1, LOC101927608, LRRC51, FBXO24, ENSG00000282682, POLDIP3, ENSG00000270344, RNA5SP283, ENSG00000258311, NIP7, EMC8, CCR1, DPYD, PPME1, MIR205HG, CDS2,
PARP12, COPB2-DT, DDX31, RPL21P2, TUBA1C, H2BC4, APOO, RPL18, BRAP, MAU2, B4GALT1, ENSG00000224032, PYCR2, ARFRP1, ENSG00000182621, SPECC1P2, SUPT16H, AC009133.2, RNU7-195P, VPS51, IDH1, AL354919.1, SH3BP5L, PHLDA1-AS1, LINC02889,
CMC1, EEF1A1, SUSD1, LUC7L, MACROD2, ENSG00000249216, GLT8D1, AC093249.2, KEAP1, FYB1, RPL26, MKX, ENSG00000225760, CCDC125, TMEM68, INTS3, ZNF341-AS1, STMP1, AL138900.1, ZNF529-AS1, IL20RB, IMPA1, GPN1, SLC9B2, NAA40,
COPB2, RP1L1, CTNNBL1, SGTB, BRME1, RNU6-8, WDR62, ENSG00000233352, PTBP1, CREBBP, SMIM30, COX8A, EME2, LINC02742, WWTR1, CSK, DUSP14, ENSG00000269172, TTC28, RNU6-520P, TSKU, LINC02777, AL139142.1, MCTS1, GFPT1,
HCG27, METTL25, LINC00933, ERP44, SACK1H, HBP1, ARL14EP, AL158835.2, RNF123, HNRNPUL2, RNASE4, TDRD3, PSME2P3, ENSG00000228737, APMAP, RNU5B-1, ZNF549, RIOK3, PCOLCE-AS1, PRORSD1P, RSF1, KLHDC9, SMUG1, ENSG00000269054, UBAP2,
ELP5, SNRNP200, LHFPL5, RAB1A, ZFP28-DT, CRYZL1, LSM6, AC090260.1, SNAPC5, MIR6853, PTPN6, CDKL1, TOP3A, CD44, ZNF816, CEP83, ADPRS, ECHDC1, SLC30A6-DT, GFOD2, ENSG00000243007, LOC389602, SLC29A1, RAB11A, SRBD1,
DDX25, SLC25A5-AS1, ITGA3, COA3, TPM3P9, IFI35, NDUFAF7, SMAD7, BLNK, RAB27A, DDB1, ROR1-AS1, AC018521.3, RWDD2A, AC012366.1, RFX2, ENSG00000272556, ANXA11, IDH3A, PTGFR, SGSM2, TRIP10, TAGLN2, RNASE7, MIR4422HG,
NOL10, USF3, ENSG00000224786, SEC61G, RELL1, AC124276.1, ATAD5, IL17RD, RPL8P5, RUNDC1, MORF4L2, TBC1D17, SAP30BP-AS1, SPRING1, POC1A, YJU2B, GNAI1, FZD4, ZNF407, C1orf50, RNU6-1276P, AC144450.1, AL645608.1, TUSC2, FHIP1A,
AGPAT1, DNAL1, SKIC2, ENSG00000281039, ENSG00000248993, TRIM33, MKLN1, TMPRSS4, MLKL, TLR1, SLC10A1, EPB41L4A, SPPL2B, NSUN5, ARL2BP, G3BP2, RNF6, ENSG00000279708, ARG2, GTPBP3, LOC101927588, PPP1R15A, RNA5SP241, STN1, LAMC2,
SDHAF3, SECISBP2, CAPN8, ENSG00000219993, SLC11A1, STEEP1, RNA5SP21, RNU7-74P, ENSG00000253603, ZNF224, TMEM44, CEP104, UTP25, MRGPRX3, TM2D2, LOC101928796, RAB5IF, DBF4B, NDUFB7, FKTN, GXYLT2, ZC3H15, ENSG00000255517, NLRP1, MSRB1,
AD000671.3, RPS27L, IREB2, UPP1, HADHB, TMEM161B, SMG5, LINC01133, ENSG00000230098, RGL2, PURB, COL16A1, MARCHF6, AC012313.7, ZNF654, ENSG00000256377, EIF3M, CATSPER1, RAB4B, GALNT12, RPL32, UMAD1, CCDC61, FAM174A-DT, NEK1,
MEAF6, IGFLR1, TSTD1, MIR3115, CCNL1, ENSG00000219992, TMX2, ZCWPW2, ZNF408, MFAP5, ANKRD40CL, AL352984.1, ATP23, TMEM175, AAMP, MGST2, NCBP2AS2, PMPCB, NGDN, H2BC21, CD4, MKS1, ENSG00000259826, TRNT1, SLC16A1,
ZNF410, IL6R, SCEL, RIC8B, FBXL2, ANO8, ENSG00000224307, CDCA4, DYRK2, ITPR1, ITGA2-AS1, RGMB-AS1, AC018742.1, DNMBP, RBBP5, ENSG00000271849, PRORP, MIR4727, DNAJC2, ZNF839, LINC01275, CCDC88B, LMBR1L, DHFR2, KLHL27,
HSPE1-MOB4, MTERF1, POLM, DIDO1, ENSG00000258924, PUS7L, AC104534.1, STAG3L4, TMX1, DDX50, MEIS1, CCDC91, KIAA1755, PPP1R14B, UBQLN1-AS1, CARS2, GRIPAP1, HDLBP, FICD, PTPN18, DNAJC14, MAK, LOC124904686, ANKRD11-AS2, LRIG3,
PIGB, USP27X-DT, Y_RNA, TCF3, PMS1, PERP, LCMT1-AS1, JUNB, SMG1P1, TBC1D14, FAM174A, RAB11FIP2, POLR3A, YPEL5, PACSIN2, NDRG2, ENSG00000175841, NTAN1, ZNF24, RBCK1, CDH3, AL049775.2, ENSG00000267452, RTF2, GPN2,
SPACA6, PHLDA1, RIDA, SPAG17, FKBP14, AC008687.3, ENSG00000235944, ENSG00000260669, BORCS7, THRB, RBMS3, CUL5, MANBAL, METTL1, DUSP16, LOC101929609, WDHD1, H2AC6, BAZ2B-AS1, LBHD1, RHOBTB2, ADAMTS7P4, EFNB1, CUTA, LINC02209,
TMA7, AC022146.2, PRKCD, MIR200CHG, AFG1L, PDLIM2, ENSG00000220804, KXD1, SNAP25-AS1, ENSG00000233483, PDCD2, IGF2BP3, CDC73, MRPL51, ZNF875, ENSG00000227959, LHX9, WDFY2, HELZ, ORC4, YDJC, TOPORS, NUDT13, NSUN4, CMAHP,
TUBB6, TAF12, AMDHD2, CCDC159, KRIT1, ZNF74, C9orf85, TRMT13, QNG1, ZNF646, FOXC2, ENSG00000176933, CDK5RAP1, ASPHD2, RRAS, TM9SF4, ZNF317, ZNF575, ZNF790, ENSG00000253618, TANK, ENSG00000227775, LEPROTL1, NEDD1, AC009309.1,
ZFR, HARS1, PAFAH2, TTC22, ENSG00000225506, AMPD3, FBXO25, ISY1-RAB43, AC048341.2, ENSG00000273129, PRR16, SLCO3A1, SMAP1, ENSG00000283108, TUBGCP4, ZBTB41, SF3B2, HCG15, ENSG00000270024, ENSG00000214347, CYB5B, BCL7B, MIR3913-1, IRAG1-AS1, KMT5A,
ENSG00000267140, GFPT2, SELENOH, CXCL2, AQR, NOSTRIN, FNTB, MRPS35, AC009509.2, GAPLINC, ENSG00000231747, GLS2, AC010327.5, HPS1, FFAR4, SYNGAP1, HCP5, TSPAN8, EIF4B, PCDHA8, ENSG00000186184, CHFR, NSMAF, EGILA, CLIP4,
RHOG, THTPA, SLC25A5, KRT6A, CBLL1, MTFR2, TPRXL, S100A8, ADPRHL1, RTRAF, AP001267.4, RPS18P1, RECQL, LTBP3, C8orf48, CCNO, SRSF8, TJP3, CCAR2, PLXNC1, DEDD, LINC02864, FBXO42, TBPL1, AC006483.2,
NTRK1, RFC2, OSCAR, SLC38A4-AS1, PRKN, FADS2, DYNLRB2, PLS3, ENSG00000260650, SNX30-DT, AC022364.1, ENSG00000231547, COX6B1, UFD1, E2F3, TRIM15, NIBAN2, ZDHHC21, EMC3, REX1BD, ZNF285, MRPL49, AC022916.1, AL023881.1, HSPA1B,
CHD1, ENSG00000242147, NR3C2, PIDD1, AL359258.2, LTA4H, GOLGA3, RPL37A, AL161756.1, ATP6V0E1, ENSG00000268889, SF3B1, LOC101928924, MIR548AL, NME9, ZNF610, AKR1B1, TMOD3, INSIG2, SNORD70, LDLRAD4, PRDM11, NGEF, SERINC5, HNF4A,
OGFOD1, NUP155, GPS2, MBNL2, CIDECP1, TMEM234, RPL39, CASP9, TAF4, BRMS1L, FRA10AC1, ALDH3A1, LRRIQ3, COMMD6, RPGR, LCMT2, ENSG00000240875, GRAMD1B, ENSG00000237775, RARS1, PCSK9, CYFIP1, ENSG00000262099, MTPAP, IFT172,
AC006974.1, DMKN, APTX, CCDC51, ENSG00000250762, PIM2, ACYP2, TRIAP1, INVS, ENSG00000267334, PLEKHM1P1, CUL3, HOMER2, MMP7, GLDC, INO80E, PDHX, KDM4B, MARS1, EIF3F, SLC4A2, WRAP53, SMIM15, ITGB1-DT, SEC22C,
PIGN, ENSG00000184220, ENSG00000204528, H4C2, HOXA4, ENSG00000272104, MRPL53, TSNAX-DT, VPS41, LOC105373223, CHRM3, TRIM16, GASK1B-AS1, EIF6, RDUR, RNU6-952P, FERRY3, LITAF, NR6A1, CARD6, BSCL2, ENSG00000179362, AC097532.2, DCAF16, FSIP1,
LOC124906209, MME, UBIAD1, ATF5, CDCA5, PPP1R14B-AS1, SMARCAD1-DT, LOC105376292, FUBP3, ENSG00000226472, SHANK2, SLC25A39, GPR63, ELOVL6, AC010761.5, ERF, VCP, SON, CABLES2, AL353651.1, AL356488.2, FANCM, SPART, ATAD3C, MARK1,
TLR6, TNPO1, IFI16, UQCR10, TMEM101, MOV10L1, AL049794.2, CSNK2A1, SARNP, ENSG00000283549, ANKRD12, RBM12B-DT, CCDC121, AL592494.2, SPOUT1, DNAJC10, GTF2A2, PAAF1, RBM7, ENSG00000247735, RPL21P18, MIR4453HG, IRF2-DT, ENSG00000254554, ENSG00000233766,
RAB7B, INTS4, SEMA4D, AGL, ENSG00000259053, PRKAB1-AS1, DALRD3, METTL9, ANGPTL4, PPM1L, TNRC18, SSTR5, GID4, DNAAF4, AC025423.1, RPS2, BTN2A1, BISPR, AL137071.1, ARHGAP27, UCK2, TMEM35B, SH3GL1, AC096536.2, PDE9A,
VWA5B2, PLB1, PSMB1, NCF2, RNU6-592P, SAAL1, RHBDD2, LOC124900217, SFI1, DUSP3, SLC30A9, EBAG9, LAMTOR2, VIM-AS1, DDIT3, ATG16L1, CELF2, C6orf62, FLG-AS1, Z99774.1, ABCG1, AC008840.1, RPL18A, FAM174C, ZC3H7A,
DUS2, HOOK2, KLHDC10, ERAP1, ZNF142, ENSG00000245904, USP34, GUK1, AFG3L2, GTPBP4, AL392046.1, PREPL, CYP39A1, PTCD3, SERGEF, RDH10, CASP1, ENSG00000275827, HPS6, VPS13B, SYTL3, AC118658.1, CEP164, ENSG00000251526, XDH,
PA2G4, NACAD, LDAF1, IVNS1ABP, ENSG00000273004, GATAD2B, AC093512.1, VCF1, STK4-DT, MAP2K6, CPSF7, SETD9, RWDD4, HOMEZ, TAF1B, PIGO, CD82, RAB14, ULK4, CDR2L, VILL, USP3, ENSG00000259372, LACTB, ATP6V0B,
AC067930.1, ATXN2, NMRK1, COX16, TROAP, RPS17, EHD2, AC083880.1, AC010834.1, PRKD2, OGT, SDHAF2, CCNK, MCRS1, KIAA0930, LOC124903416, ENSG00000261553, NEDD8-MDP1, CACTIN, TMEM254, PRPF6, MSANTD2-AS1, PPP1R37, LINC00543, RTCA,
REEP3, ATP7A, MRPL30, POLR3B, PRC1, NFIB, MT-TC, CCT7, RHBDF2, LEKR1, TRIM47, PRKACB, MIER1, PSMG3, AC008735.2, RASA1, GAS2, SDCBP2-AS1, ZNF324, AL109976.1, ENSG00000249679, ROCK2, RFESD, KIF20A, LLPH-DT,
LOC124902108, SSR3, TUBB, AC084211.1, SNORA78, DOCK4, ENSG00000261717, ENSG00000171570, BSG, FHL2, RHOJ, EFNA4, HNRNPH2, SERPINB1, EIF5, PPM1B, KIAA0753, AC016738.1, PPP1R18, NFS1, SESN1, EFCAB14, SPATA7, DCAKD, ATAD1,
SNAP23, SACK1A, LRIG2-DT, R3HDM1, AC011374.1, ZNF622, CFAP20, TMEM123, ZNF468, AC019349.1, SRSF11, DNAAF8, SNX16, SMIM20, DHDDS, PARP10, ENSG00000238279, C6orf52, IBA57-DT, BX284668.6, ZNF75D, ZNF25-DT, COL14A1, ADRM1, TMEM230,
TAOK3, PHF12, DKKL1, RPA1, NR2C2, RPL11, ZNF182, ENSG00000253669, TRAFD1, EMC7, AC012150.1, ENSG00000234494, AC003991.1, ZNF480, SSR4, DCP2, DDX23, DDB2, AC093503.1, GRB7, GVQW3, VPS26A, GMPPB, EFEMP2, HSD17B11,
PRPF38B, ZNF252P, ACOX1, ZNF263, AL390066.1, TMEM205, ZRANB2, DOCK7, LPAR6, TUFT1, HEATR5B, BCL2L2, ASB8, PSMD8, TUBA8, PAXBP1-AS1, SH2B1, THOC1, EPN1, TMEM203, NHLRC3, MIR4790, SET, TMEM82, ENSG00000237945,
ACTL10, RPL35A, SNORD48, LINC00941, RCC1, ETFBKMT, SPRTN, CD70, ZNF823, COA4, ENSG00000271938, ENSG00000279446, EOMES, UQCC4, TRIM4, DEPDC5, NFKBIA, GALC, PPP1R16A, ENSG00000240790, TTK, RAB1B, WDR90, SRSF3, ENSG00000261242,
ENSG00000255050, CMTR2, RNU6-1055P, AHSA1, MED1, TRAPPC3, ZNF878, SRP19, AL139286.2, CERT1, EFCAB5, PSMG4, TP53RK, POLR3D, BLCAP, REXO5, AGBL2, CDK5RAP3, RNPEPL1, DNMBP-AS1, TMED7-TICAM2, TSG101, ENSG00000168852, JPT1, ALG10B,
MAP4K1, ATM, AL592071.1, SMARCC1, SLC28A2-AS1, TOX4, ZFP14, LOC124902923, SNHG11, RAG1, GPBP1, TRAPPC2, NDUFV2, ENSG00000252139, ENSG00000246263, BACC1, SPRY1, LOC124905170, SCARNA17, NBPF1, RNF4, AC025262.1, NANOS2, METTL2B, KLHL3,
RPL37A-DT, MIR4519, RNU2-17P, DENND6A-DT, GHR, CAMK1D, CCDC174, SLC29A2, FAM228B, MED24, ZNF546, FGFR4, SMAP2, WDR45B, OR10S1, LINC01433, PTPN23, ENSG00000258754, SAA1, PALS2, TBC1D31, HS2ST1, ENSG00000226652, LCE3D, L3MBTL1,
GTF2IRD1P1, AL512488.1, NRBF2, RN7SL525P, MIR3646, FASTKD1, ATF6-DT, ENSG00000272869, ADD3, ENSG00000270269, POGK, ZMAT5, BMS1P4, ENSG00000263809, MSH5-SAPCD1, EPM2AIP1, TRAPPC11, ENSG00000223401, CCZ1, SOS1, STX18, CAMSAP2, ENSG00000236269, LINC01619, ERCC1,
LINC02098, ZNF652-AS1, DGLUCY, ENSG00000271784, NAPRT, EWSAT1, KBTBD2, AL163953.1, ZNF800, TMEM181, ENSG00000156273, ZFP36L1, ENSG00000268173, LYRM2, ENSG00000259205, PRDM4, RNU11, CCDC86, DCBLD1, MIR3173, SLC35H1, TMEM167A, ENSG00000280671, ZNF264, SETX,
ENSG00000273106, SNRPA, ENSG00000235420, ZBTB44, FEZ2, PLAT, SLC25A44, CRTC3-AS1, GPR19, ENSG00000279840, RALY, ITGA7, ZNF100, B3GAT3, ENSG00000267299, BBS10, IFIT5, PHF1, CMC2, CAVIN3, PCNX3, SLC9A1, PPP4R3B-DT, ALG9, BST2,
IPCEF1, MALSU1, MBD5, AC121338.2, AC068831.6, TBL3, ZNF485, PROX1-AS1, ENSG00000268643, MYO1B, GOT1-DT, AMOTL1, ENSG00000246323, C5orf15, PSORS1C1, ODF2L, SNRNP35, NCOA4, MCM5, AL021026.1, PTGES2, HOXA-AS3, YKT6, LOC105378933, IRF7,
MIR4633, AC087623.1, AP1B1, ASAP2, ZSCAN22, ENSG00000228432, SYF2, CCND3, ENSG00000258633, EXOC5, FASTKD2, POMT2, HOMER1, GBA2, DYNC2I2, CSTF3-DT, ENSG00000230021, ZNF704, STX19, CD63, PPIC, SBDSP1, KRT75, PCOLCE2, C11orf24,
FOXRED1, TMEM14C, AMN1, AP2A1, TCOF1, DMTF1, RSL1D1, TXNRD2, AC010761.2, EDNRA, GAR1, GAR1-DT, MCEE, EDC4, FNBP1, CTU1, PGM3, AC092944.1, AVL9, MMUT, YBX3, SNORD114-29, ZC3H10, HDAC3, ZNF225-AS1,
SNUPN, SLX4IP, SERPINH1, AC006159.2, ENSG00000261635, STRN, ZNF227, ACACA, MFSD8, ENSG00000272525, AC024575.1, DAW1, OAS3, GLI3, ENSG00000274760, HDGF, PSMD14-DT, RPL22L1, RXRA, PPEF1, CDIPTOSP, LINC00652, ENSG00000260778, PPID, NPC1,
VPS4B, SAFB, LOC100422399, RNF138, SERTAD3-AS1, RBM19, EIF2AK4, RAD51D, ENSG00000258689, USP30, GABPA, SIDT1, EGR3, ENSG00000259354, ENSG00000257355, DHX32, MIR141, EPAS1, BBS12, PDXDC2P, SPTLC2, ENSG00000236420, SCG3, SLC52A3, ACAD11,
MTF1, FOS, SMIM7, MAN2A1, SMC4, TPRG1L, NDUFB9, TMEM11-DT, CCDC28A, AC017015.2, KIN, P4HB, CCDC142, ENSG00000283064, YWHAB, ARHGEF7, LOC105372295, NXPE2, DMAC2, HNRNPF, TBCEL, LNCOG, NOL6, AL357172.1, AF213884.3,
ENSG00000255254, WDR55, LMO2, ID2, UBC, OXR1, SOX6, YTHDF1, RSPH3, KIF9, JOSD1, COL11A2P1, TM9SF2, AL157888.1, TXN2, WDR83OS, ZNF598, RNF7, SPDL1, TTLL9, NXN, AC040977.1, ENSG00000238287, ESYT2, IRF2BP2,
GOLGA5, SCP2, HSD17B6, AL121890.5, ROBO4, EXOSC5, AC013451.2, VPS50, SYDE1, NDUFV2-AS1, ENSG00000257489, SH3BP2, RMDN1, ARMC3, MTMR11, ABHD10, STAT4, POLR3GL, RABGEF1, ENSG00000280186, SRD5A1, LINC00339, ATG101, MIR3973, CNOT12,
CDC27, PRCD, MCM7, TIMM23, THUMPD3, LENG9, SLC27A5, PGD, RSL24D1, COPG1, ZNF528, AC020900.1, SCAND3, ENSG00000267173, FAM66B, C4orf46, ISG15, NEB, PRKAB2, TSNAX-DISC1, ENSG00000270896, H3-3B, EIF4G3, PPP6C, ZNF22-AS1,
AP4E1, ZNF461, CLPTM1, RIC3, RNU4-86P, TMEM87B, COX7A2L, ENSG00000197099, MFAP3, TMEM105, PFKM, HDAC9, AL355472.2, SNTB2, TFPI, ATAD2, UBE2F, MSH2, AL512604.3, AL049780.2, ENSG00000282836, ASAH2B, NDUFB2-AS1, CTNS, ENSG00000279320,
DRC3, EPB41L1, ETAA1, DNAH6, TXNRD1, PSMB7, ARHGAP12, RPL19, ENSG00000255508, SCRN2, ENTPD7, KIFC1, FBXO8, MYL11, ZNF621, FLCN, BAG6, TRIB1, SLC39A4, POM121L2, TTC7B, ENSG00000262097, MIR4783, ACOX3, ENSG00000232104,
SLC2A9, AL121759.1, ZNF460, ATG4C, DDX5, TSSC4, SLBP, ENSG00000244619, KLC1, ATP6V0CP3, PSMC5, C6orf89, PPAN, ECT2, GABPB2, ENSG00000255507, NOX5, DPY19L3-DT, EIF3K, SRM, RPH3A, POLDIP2, HOXB-AS3, RNF10, EEF1AKMT3,
UBA5, ZNF808, EEF1A1P23, DSE, AL034428.1, AC114956.1, NEK9, ARHGDIB, POLB, MED4, ENSG00000203706, SRSF4, PRR15, MVB12A, IDNK, ENSG00000279908, MIR5093, CELSR1, CHEK1, RELL2, KDM3A, TMEM60, ARHGAP19-SLIT1, RABGAP1L, ZNF33A,
ZNF239, DNAJC25-GNG10, ENSG00000166272, FBXO46, ESR2, HYI, MIRLET7IHG, MRM3, SLC11A2, TMEM127, CHMP4C, STRADA, POM121C, TIMMDC1, RUVBL1, CNOT8, TTC23, RNVU1-21, ENSG00000253549, ENSG00000251453, ENSG00000267591, AC104564.4, LGALS8-AS1, TMEM138, PIGL,
SPRR2D, EIF4E2, ENSG00000228265, KNSTRN, FOXP1, FRG1HP, SERINC3, IWS1, M1AP, MT-ND2, PRPF40B, CWF19L1, POP7, LOC124900275, RNU6-174P, SEC31A, PDXDC1, FAM219A, AIFM1, GPATCH4, ZNF180, RNU6ATAC32P, SDHD, PKP3, ZNF132,
BMS1, MIR1915, RNA5SP146, OSBPL1A, YWHAE, ACAA1, CD101-AS1, C1GALT1, AC121764.1, LINC01260, ZNF225, MGME1, AL353708.1, RPIA, HIBCH, KCNK6, RTEL1-TNFRSF6B, UBE2Q2P1, ARMC5, LUC7L2, RBM34, IL34, NLRP14, KIF18A, NFXL1,
AHCYL2, COX4I1, RPSAP27, SP140L, AHCYL1, MORN1, TNS4, RAD50, VGF, DIAPH1, OLA1, RASA2, CCDC22, DHX38, ALOX12P2, MUL1, VTRNA1-2, CNTD1, ZBTB3, AC010504.1, STAT6, DEDD2, ZDHHC13, C5orf34, WDR44,
AGO3, BEGAIN, ENSG00000261427, NUDT18, TMEM184C, ENSG00000259467, SKP1, LCEP4, CSNK1G2, ENSG00000251298, ANKRD13A, ZNF211, CDK17, LRP2BP, LINC02387, BIRC3, SAV1, TAF1D, DHX33, APOL2, MIR638, SELL, NEMF, LOC105369908, SESTD1,
NEK7, RNU6-450P, GPR137, SETD3, NFX1, SHMT2, ENSG00000245322, ENSG00000267188, LY75, ITGB8, RNFT2, ENSG00000258404, LIMD1, WDR43, ADGRG1, MOGS, CCNB3, BRCA1, B3GALT4, AC098614.1, NUP160, AL645941.1, PYHIN1, CCAR1, RAD51,
ZBTB47, PEX11A, PUSL1, NCBP2, HSD17B4, ELL3, ARIH1, SMARCA4, SLC35E1, MAPRE2, LONRF3, ACTG1, TRIP12, RPL31P43, CHPF2, CORO1B, PHLDB1, PNPLA2, PEX11G, UBE2M, CXXC1, SACM1L, WDR76, AC079760.1, ZNF791,
ENSG00000197182, ENSG00000185168, FAM218A, GPALPP1, ZFYVE28, HEBP2, NES, ABCA3, AC097372.1, TXK, PARN, ENSG00000248538, GFM1, KLF7, UBL5, MCC, PPP4R3B, SEPTIN9, ZNF43, CASD1, MORC3, AC091820.2, CEP290, AC007250.1, GTF2H2C,
STT3A, TMPO-AS1, RHBDF1, ZNF19, XKR9, MIR3124, CMPK1, TMEM70, ZNF85, AKAP6, PSMD7, NOL8, TMEM18, ENSG00000196951, NCK2, ENSG00000224505, STXBP5, VPS16, KLHL2, TTC27, NCCRP1, MIR4669, PDZK1IP1, ZWINT, FOXJ3,
ENSG00000250770, NUDCD3, PTGS2, STAU1, CHMP4B, RGS4, PPP6R1, SNHG12, PLK2, CSNK1E, UCHL3, FAR2, ENSG00000204183, PCNX2, ZBTB45, HNRNPUL2-BSCL2, IRAG1, AC083843.2, AC087749.2, EFNA5, TMCO4, SNAP47, GRM1, KIAA1586, RN7SL299P,
OPTN, ENSG00000260927, RASSF7, STIP1, TRAV8-2, TTC9C, ITPRIP, PAQR5-DT, ARRDC2, ENSG00000126861, ALKBH5, LRRC57, AC010487.3, C19orf33, CRCP, HMG20A, F2RL1, CXCR2, RACK1, PARP3, SYN2, AC016257.1, SMIM14, SLC9A9, CYB561D2,
SPG21, ING3, RNF144B, TAPT1, CCDC192, ZNF681, MIR3165, RNF217, SEC22B, GHDC, INTU, ANKRD37, AC010761.6, SRSF2, AC116021.1, MED26, RBMXL1, ZNF318, ZNF580, TPP2, SYNRG, RRN3, RILPL2, GRAMD1A, WDR38,
VMA22, SLC9B1, PPP1R10, AKAP8, EIF3L, ZNF274, CCDC9, SNF8, ENSG00000260729, ENSG00000228175, MIGA2, CDC42SE1, LINC01812, ZNF569, ENSG00000258082, ENSG00000272994, PBRM1, SKA3, CAPN12, PNPLA7, RELN, ERBIN, AFG2A, AC015853.2, GAD1,
LINC01411, YWHAZ, PPP1R13L, ZNF420, INTS12, TMEM143, IL17RA, AP001267.1, CSTF3, CDHR3, SCGB2A1, RPAP3, ASTE1, ATP6V1G2, ESRRA, AC142472.1, LINC01978, SSR2, TKFC, CYP4F11, CYGB, SMC6, RN7SL521P, ITGAV, GPATCH2,
WNK4, ARFGAP1, LINS1, TAF1, SRSF7, EIF1, ZNF33B, RB1CC1, CCT8, NIFK, RRN3P1, CWC25, TCTN1, CNOT2, CAPZA1, DHRS12, SERPINB7, ENSG00000233509, GLIPR1, GJB4, KRT15, GDAP2, DRG2, MIRLET7I, EEF1B2,
LOC124902629, ENSG00000139323, ENSG00000281641, NR1H2, ID3, GPR87, DDX46, TIMELESS, ZC3HC1, TM7SF2, RAB27B, SGMS1, CYP20A1, BBS5, ALDH3A2, ENSG00000261202, AL355112.1, DNAJC27-AS1, ATP13A4, RABGAP1, PIGS, EHF, FYRD1, MBNL1, BRCA2,
FDX2, CISD3, WHR1, CRKL, ENSG00000263917, SRP54, USP40, RIC8A, MRPS18B, CFL2, COA6, MIR6821, TRUB1, FLAD1, AC074032.1, MTCL1, ZNF572, ITGB1, CSTA, SZRD1, TBL1X, KSR1, ENSG00000249743, SLC35B3, DDX54,
RTTN, LRSAM1, C11orf98, NUTM1, BRINP2, DELE1, HOXA9, RNU6-612P, RIT1, STT3A-AS1, LIN37, ENSG00000228791, ZNF304, ZNF761, SIPA1L1-AS1, ZFYVE26, AL139420.2, ENSG00000258790, PSMB3, MLH1, GGCX, ENSG00000213594, RGS19, ENSG00000140650, ALOX5AP,
SUPT6H, ADGRF4, ENSG00000265257, R3HDM2, PSMD11, SNRNP27, MANCR, LAMTOR4, RHOT1, ENSG00000250309, ADGRG6, GDAP1, ENSG00000259265, THAP6, ATP8B1, PRR14L, ZNF256, LOC105375924, BET1L, GTF2H1, EFCAB6-DT, LINC02026, MILR1, PARP4, GLYCTK,
ENSG00000270149, TRMT11, TRMT61B, RPL7L1P8, FSAF1, H2BC12, ENSG00000220204, ADD3-AS1, NANP, ENSG00000257303, RPE, ENSG00000261147, GALT, AC008572.1, ENSG00000271631, ENSG00000228437, TAT-AS1, ZNF816-ZNF321P, ZNF528-AS1, COIL, ABCA10, SPECC1, MROH6, ENSG00000279631, SNX1,
TDG, RANGAP1, RPS6, SLC38A10, METTL18, MCAT, LINC02897, ENSG00000248979, KLRG1, ENSG00000232096, BCL2L13, PREX1, TIMM9, VASP, AP001341.1, AC008686.1, RNU12, ARHGAP4, AC021594.2, COA5, POLR1E, STPG2, AP001269.4, PPP2R5E, CFH,
CCDC157, SMG7-AS1, MIR4449, RBM18, ENSG00000242770, USE1, RAD51-AS1, NAA20, SCAT8, TXN, CDC25B, TRAPPC4, PRMT6, TBP, CDC14B, ZNF484, ACTRT3, ENSG00000277553, TIGD4, GATAD2A, GALNT10, RPN1, TBCD, CCDC6, NFATC3,
SOAT1, LOC105372710, NDUFA5, RNF20, FADD, GOLGA2P5, ZNF219, DPP4, PRSS16, ENSG00000259003, ARHGAP26, PHC3, LINC02985, DENND1B, ST3GAL5, AC078962.3, TEPSIN, NADK2, RMND1, BZW1, ENAH, RAB2A, LUCAT1, KLHDC8B, RPL34-DT,
RASSF3-AS1, NCBP1, SH2D2A, AC242426.3, FRAT2, PTPN23-DT, C19orf44, PLA2G4E-AS1, IST1, ZNF221, SNORA44, ZNF490, ZNF195, ZNF691, SIRT7, ZNF579, ENSG00000259080, ENSG00000268790, RSU1, NAPA, PSMD7-DT, AGBL5, ENSG00000230457, BAIAP2, MIR4521,
ENSG00000253720, RPL7P30, ESCO1, AC079949.2, C5AR1, ZNF614, NDUFA2, TOR1B, MICA, CATIP-AS1, EMG1, MEPCE, SOCS5, LOC124904546, ZKSCAN2, ZNF215, BCDIN3D, GON7, TLL1, ASXL1, RPS2P1, ZNF737, SNORD49A, ENSG00000106540, ZWILCH,
GNL3, PHACTR3, DNAJB1, ENSG00000244310, MGAT5, LINC01600, SUCLG1, MGLL, PDP1, TNFRSF10D, INCENP, ENSG00000257052, YAE1, AP1G1, CLMP, CERS2, STK38L, TAB3, TMBIM1, TMEM218, ENSG00000268107, IFT140, CCDC28A-AS1, RPL31, PBXIP1,
IQCB1, ZNF7, POLR3F, TAF3, ENSG00000261884, TAF1A-AS1, NOSIP, EXOSC3, ENSG00000224093, SLU7, ZBTB44-DT, RNASET2, HOXA11-AS, MFSD11, ZSCAN9, SLC30A6, LYSMD1, UBR1, UBL7-DT, STX16, GCC1, LOC613206, SMAD3, ARF6, RBBP8-AS1,
MRPS23, ENSG00000230216, PCDHA13, S100A2, SYNCRIP, ENSG00000273062, MRPS31, NLK, PPP1R12B, PDSS1, IL23A, MRPS16, DEAF1, ENSG00000264545, STXBP5-AS1, M6PR, SNCG, C11orf58, KPNB1-DT, NPTN, ENSG00000224358, SRP9, DMXL2, RNY1, ITSN1,
CYB5A, CACNB3, ACTR2, TRAF6, RAET1G, INPPL1, ENSG00000257921, PRKY, ARFGEF2, UBR7, GRWD1, ATP5F1B, CISH, ZC3H12A, MT-TN, ENSG00000256591, KRT36, TNFRSF10B, SCN2A, CA13, VPS18, KY, TTF2, AC084871.1, ANKRD13D,
MEIS2, RPL15, TXNDC17, AC123595.2, TOR1AIP1, PWWP3A, LLPH, ZNF432, ZDHHC24, PTPRA, MIDN, ARFIP2, HMGCR, MTRF1, RIMKLB, GBA1, ENSG00000227803, RANBP2, PLEKHA8, CALR3, AC103952.1, ZNF384, ZNF335, C8orf76, MDP1,
ENSG00000254762, VMP1, EIF3I, ATXN10, TFG, ERCC6L2, CAPG, SF3A3, GPHN, LINC02901, ENSG00000260735, ASB16-AS1, AC073050.1, ENSG00000279040, NFKBIL1, CMPK2, TLR5, HRH1, EEIG2, ENTR1, SYK, ENSG00000266981, ZNF354C, PCMTD1, ZMAT2,
AL359979.1, IL11RA, NIPA2, AKAP11, TMEM11, ZNF702P, PRRT1, SPHK2, ENSG00000273297, POLE4, ENSG00000259319, FLI1, ENSG00000217801, TRMT9B, ENSG00000256073, ANP32E, PRKCSH, MIEF1, SNRPD3, WDR35-DT, EXOC2, PIGU, MAD2L1, UQCRH, FSCN1,
CCDC90B, DEK, SNORD84, UQCC3, BPNT1, ENSG00000259279, ARPC5L, NDC80, FDPS, MRPL3, MAP3K14, SPC25, PHF8, CBR4, PIGW, ENSG00000230165, MTFR1L, LOC124902453, ZBTB2, KLHDC4, ZNF283, ENSG00000255270, SMIM22, RNF19A, C9orf72,
AC087289.5, TM2D3, AKT2, RAB24, ZBTB10, CNTRL, ENSG00000262302, AC010980.1, ZNF446, ZNF91, UFC1, ENSG00000260156, ARSA, TTF1, CCDC60, RWDD2B, PHAX, AADAT, LSM5, MARCHF7, HAUS2, DGKH, TAF5, GPR199P, ATP2B4,
SLC38A6, TRAF7, ENSG00000215878, TTLL1, S100A13, RNU6ATAC11P, SP2, UBQLN1, BUB3, LOC107984948, CHORDC1, AC027644.3, AC119424.1, SMC5, FNTA, RPS14, DDX60L, THEM6, ZNF830, FGGY, FAAP24, GOLM1, TRIM27, DCTN6-DT, ENSG00000224043,
RPL30, EVA1C, RUVBL2, SNX12, TICAM1, NSA2, MYL12B, TIAL1, ENSG00000263307, ENSG00000260000, SNORA31, IP6K2, ENSG00000267332, IGFL2, PKMYT1, OTUD7B, COL7A1, AMZ2P1, SNRPD2, IVL, SAMD10, RPS21, B3GNT3, PTGER4, H4C16,
MRPS11, MED19, GALNT5, SLC49A4, VEZF1, TERC, MAHAC, HMOX2, RAPGEF6, CD46, ANKRD24, MED30, PSMC1, SLC12A8, ZNF570, HCAR2, ANKHD1-EIF4EBP3, ALKBH1, ENSG00000258325, TBC1D23, MRRF, ENSG00000268858, MTCO3P12, COPS5, SRPRA,
FAF2, ENSG00000228624, ZNF599, DDX47, RBFOX2, CFAP119, ENSG00000152926, DDIAS, LRRC41, ITGB5, RBM22, SKIC8, ATPSCKMT, ILF3, ADSL, CSNK1G3, CORO2A, AL139035.1, VPS25, SRGAP3, NIFK-AS1, DTNA-AS1, HPS5, SPATA2, GSE1,
MON2, SHTN1, LRRC8A, EGFLAM-AS5, TK2, ELF2, LINC00460, LOC124900339, SLC35A2, EDEM3, ENSG00000270605, ISCA2, TMEM59, PMM1, MAD1L1, SELENOK, ENSG00000260350, AL135818.2, CAB39L, LSG1, PTRH2, ZCCHC2, SPINK5, RPA3, MECOM,
SCFD2, GLE1, TNS3, PRKAR1A, LCN2, TSTD2, NUP88, NAGLU, ENSG00000229155, DCAF11, EGR2, ENSG00000224616, HLA-F, ENDOV, RPP38-DT, ZBTB17, MIR3143, ENSG00000251131, ENSG00000278952, ANKRD46, SS18, ITGB6, MIR4500HG, NR4A3, ALPK1,
LIPH, CSNK1G1, TNFRSF11B, PHF20L1, ZBTB14, ENSG00000233255, RRS1, ZNF236, SNRPB, CCDC134, DAB1, KANK1, MRTFA, MTCO1P12, RN7SKP114, PPP2R1B, RMRP, OLR1, ENSG00000187534, RXFP4, CSKMT, PDE4DIPP6, ARHGEF3, TMBIM6, KDM4A,
HELQ, THOC7, HSPA8, POLR3E, ENSG00000232963, CYBA, HMSD, ETV7, MINPP1, HCG20, ARPC4-TTLL3, TLL2, FKBP1A, RNF220, PLXNB2, PDK3, ZMAT3, RPRD2, ENSG00000260565, JPX, LYN, GAS7, FAS, ENSG00000279140, DPP9,
ANKRD36, ZNF674, ICE2, LOC105376713, TYW3, PRPSAP1, ALCAM, EXOC7, ISY1, ZBTB9, ZNF514, PARD6G-AS1, SLC39A1, MIR4665, MFF-DT, FRMD4B, METTL3, LINC01409, SMARCC2, PIERCE2, TMEM129, TEAD1, MRPS18C, CNKSR1, ENSG00000237301,
HSP90B1, NOP53, ENSG00000223396, RGS14, TULP2, ENSG00000243024, ZNF701, SLC37A2, BUD31, TRMO, C10orf88, AL157884.2, ACADVL, PTTG1, ENSG00000251535, SCMH1, RUBCN, ASIC1, CHURC1, AC244250.1, DIMT1, ZNF841, MAST2, CRELD1, TNFAIP8,
GTF3C4, ENSG00000271538, RHOC, NUP42, ENSG00000243832, RBM27, TXNL4A, APOD, AC242426.2, TMEM248, HROB, RNU6ATAC39P, HNRNPA1, CC2D1A, PAFAH1B3, MKI67, ENSG00000255400, SETD4, PTPN1, ENSG00000253186, MTHFD1L, WWC1, CDCA3, KLHL22, AC002310.2,
YME1L1, MOB4, ENSG00000255992, SNRNP48, FMO4, DDX41, TPK1, EPHB4, LINC03033, NMNAT2, FCHSD2, RNA5SP442, POLK, GJB2, ALG1, AC137834.2, SLC43A3, ASF1B, ARHGEF2, TRPV3, ENSG00000259251, AC009269.3, ANKRD1, HELB, ENSG00000258691,
GTF2H3, FIZ1, RNF224, TAF2, GLUD1P2, IKBIP, WDR93, STING1, PPP1R12A, RAB18, TMPRSS7, AL139099.4, STAG2, TPBG, LINC01686, DOCK10, KALRN, ZNF26, SPX, PPP1R35-AS1, AC093911.1, TFIP11-DT, NTAQ1, U2AF2, RPS5
